Structure: scale
Species: Danio rerio
Database: Alliance of Genome Resources curated wild-type expression
Description: Dermal bone that is thin, flexible, and platelike, and that develops in overlapping skinfolds that cover the body and often the head of fish and the bases of the fins.
Identifier: ZFA:0000277
Synonyms: scales
Parent terms: is a anatomical entity; is a surface structure; part of dermal superficial region
Aspect: zebrafish anatomy

Genes expressed here (48):
- acp5a (acid phosphatase 5, tartrate resistant a): (Adult, protein function) PMID:24567948
- acp5b (acid phosphatase 5, tartrate resistant b): (Adult, RT-PCR) PMID:23632157; (Adult, RT-PCR) PMID:26850473
- alpl (alkaline phosphatase, biomineralization associated): (Adult, RT-PCR) PMID:23632157
- arl15b (ARF like GTPase 15b): (Adult, RT-PCR) PMID:29093028
- bglap (bone gamma-carboxyglutamate protein): (Adult, RT-PCR) PMID:29274064; (Adult, RT-PCR) PMID:26850473; 3 more
- bmp16 (bone morphogenetic protein 16): (Adult, RT-PCR) PMID:26341094
- bmp2a (bone morphogenetic protein 2a): (Adult, RT-PCR) PMID:26341094
- bmp2b (bone morphogenetic protein 2b): (Adult, RT-PCR) PMID:26341094
- bmp4 (bone morphogenetic protein 4): (Adult, RT-PCR) PMID:26341094
- chs1 (chitin synthase 1): (Adult, expression assay) PMID:25772447
- chs4 (chitin synthase 4): (Adult, RT-PCR) PMID:25772447
- cnnm2a (cyclin and CBS domain divalent metal cation transport mediator 2a): (Adult, RT-PCR) PMID:23636770
- cnnm2b (cyclin and CBS domain divalent metal cation transport mediator 2b): (Adult, RT-PCR) PMID:23636770
- col1a2 (collagen, type I, alpha 2): (Juvenile:Days 30-44, RNA in situ) PMID:15272388; (Adult, RT-PCR) PMID:23632157
- csf1ra (colony stimulating factor 1 receptor, a): (Adult, RT-PCR) PMID:31932352
- csf1rb (colony stimulating factor 1 receptor, b): (Adult, RT-PCR) PMID:31932352
- ctsk (cathepsin K): (Adult, RNA in situ) PMID:24567948; (Adult, RT-PCR) PMID:23632157; 3 more
- dcst1 (DC-STAMP domain containing 1): (Adult, RT-PCR) PMID:23632157
- dlx5a (distal-less homeobox 5a): (Adult, RT-PCR) PMID:23632157; (Adult, RT-PCR) PMID:26850473
- dpt (dermatopontin): (Adult, RT-PCR) PMID:23266816
- eda (ectodysplasin A): (Juvenile:Days 30-44, RNA in situ) PMID:18833299
- egf (epidermal growth factor): (Adult, RT-PCR) PMID:23636770
- fgfr1a (fibroblast growth factor receptor 1a): (Juvenile:Days 30-44, RNA in situ) PMID:19733072
- gapdh (glyceraldehyde-3-phosphate dehydrogenase): (Adult, RT-PCR) PMID:26850473
- gpr132a (G protein-coupled receptor 132a): (Adult, RT-PCR) PMID:26614909
- gpr132b (G protein-coupled receptor 132b): (Adult, RT-PCR) PMID:26614909
- ihha (Indian hedgehog signaling molecule a): (Juvenile:Days 30-44, RNA in situ) PMID:16292774
- kcnj10a (potassium inwardly rectifying channel subfamily J member 10a): (Adult, RT-PCR) PMID:23636770
- mir214a (microRNA 214a): (Adult, RNA in situ) PMID:29487295
- mmp2 (matrix metallopeptidase 2): (Adult, RT-PCR) PMID:32220570
- mmp9 (matrix metallopeptidase 9): (Adult, RT-PCR) PMID:32220570; (Adult, RT-PCR) PMID:24586706
- nfatc1 (nuclear factor of activated T cells 1): (Adult, RT-PCR) PMID:23632157
- plin6 (perilipin 6): (Adult, immunohistochemistry) PMID:28244868
- pmaip1 (phorbol-12-myristate-13-acetate-induced protein 1): (Adult, RT-PCR) PMID:26850473
- runx2a (RUNX family transcription factor 2a): (Adult, RT-PCR) PMID:26850473
- runx2b (RUNX family transcription factor 2b): (Adult, RT-PCR) PMID:26850473
- sema4d (sema domain, immunoglobulin domain (Ig), transmembrane domain (TM) and short cytoplasmic domain, (semaphorin) 4D): (Adult, RT-PCR) PMID:23632157
- slc12a3 (solute carrier family 12 member 3): (Adult, RT-PCR) PMID:23636770
- sp7 (Sp7 transcription factor): (Adult, RT-PCR) PMID:31173907; (Adult, RT-PCR) PMID:24586706
- tnfrsf11b (tumor necrosis factor receptor superfamily, member 11b): (Adult, RT-PCR) PMID:23632157; (Adult, RT-PCR) PMID:29274064
- tnfrsf1b (tumor necrosis factor receptor superfamily, member 1B): (Adult, RNA in situ) PMID:24567948; (Adult, RT-PCR) PMID:29274064
- tnfrsfa (tumor necrosis factor receptor superfamily, member a): (Adult, RT-PCR) PMID:26850473
- tnfsf11 (TNF superfamily member 11): (Adult, RT-PCR) PMID:23632157; (Adult, RT-PCR) PMID:29274064; 2 more
- trpm6 (transient receptor potential cation channel, subfamily M, member 6): (Adult, RT-PCR) PMID:23636770
- twist2 (twist2): (Juvenile:Days 30-44, RNA in situ) PMID:33994357
- twist3 (twist3): (Juvenile:Days 30-44, RNA in situ) PMID:33994357
- znf687a (zinc finger protein 687a): (Adult, RT-PCR) PMID:26849110
- znf687b (zinc finger protein 687b): (Adult, RT-PCR) PMID:26849110
